Organism: Homo sapiens
Source: Enrichr library Rummagene signatures
Set type: gene sets mined from supplementary tables of open-access papers
Resource: https://rummagene.com/

Labelled up (22):
- LIF (LIF interleukin 6 family cytokine)
- PCDHGA10 (protocadherin gamma subfamily A, 10)
- CXCL2 (C-X-C motif chemokine ligand 2)
- NR4A3 (nuclear receptor subfamily 4 group A member 3)
- CYP1A1 (cytochrome P450 family 1 subfamily A member 1)
- KDM6B (lysine demethylase 6B)
- CXCL1 (C-X-C motif chemokine ligand 1)
- RESF1 (retroelement silencing factor 1)
- TMEM39B (transmembrane protein 39B)
- CXCL3 (C-X-C motif chemokine ligand 3)
- CAPN3 (calpain 3)
- PPP1R15A (protein phosphatase 1 regulatory subunit 15A)
- POLR3D (RNA polymerase III subunit D)
- BIN2 (bridging integrator 2)
- KMO (kynurenine 3-monooxygenase)
- IL6 (interleukin 6)
- FHIP2B (FHF complex subunit HOOK interacting protein 2B)
- IL24 (interleukin 24)
- TNFSF10 (TNF superfamily member 10)
- HLA-DQB1 (major histocompatibility complex, class II, DQ beta 1)
- IL27RA (interleukin 27 receptor subunit alpha)
- HLA-DQB2 (major histocompatibility complex, class II, DQ beta 2)

Gene list: PMC7843016-pone.0246106.s007.docx-2-Vor Down Ani Up
Study: PMC7843016
